apoptosis
Homo sapiens, Harmonizome dataset Phosphosite Textmining Biological Term Annotations

Set type: biological term
Association: protein-biological term associations by occurrence of biological term in abstracts of publications describing phosphosite on protein
Measurement: association by text-mining

Genes (577):
ACIN1, MAP2K3, CAMK2G, SNRNP70, SNCA, SLK, BRCA1, CCNE1, HCLS1, XIAP, RASSF1, MKNK1, SRC, LGALS3, DAP3, MAPK1, PPP1R12A, VASP, VDAC1, AURKA, WNK1, STK11, ANXA2, DAPK3, PDHA1,
CYCS, TRAF2, APAF1, ESR1, MEF2C, CDK10, RPS6KA5, STAMBP, PARL, DCC, LCK, IKBKG, PHLDA1, PTK2, JAK1, ELK1, ERBB3, BCL10, MITF, PRDX1, TLX1, CAMK4, CHEK1, MAP2K1, H2BC15,
VCP, PRKRA, TP53, PDCD5, NFATC4, PHB2, STAT1, BMF, H3-3A, IL7R, BAX, MAPKAPK5, SERPINF1, CDH5, IRF8, VIM, IP6K2, RET, ZYX, CDK5, EIF4G1, NHERF1, NEDD9, BRCA2, PML,
PSEN1, PI4KB, BMX, PLN, ATF2, KLF10, EIF2S1, MAPK10, NKX3-2, LASP1, RXRA, NR3C1, EP300, CAT, CAV2, IL9R, PTRH2, ACACA, TLR4, USF1, PAK1, ABL1, CAMK2B, F3, FOXK2,
MBP, ANP32A, JUNB, HMGA1, ITPR1, RAD51, TP63, NOTCH1, DAP, CCND1, HDAC7, PPP1R14B, SMAD5, NDRG1, MEF2A, SMAD9, KAT5, IL2RB, RPA2, SSB, SPTAN1, SMAD2, SGK1, MYD88, SHC3,
MAPK8, RB1, STK3, CDKN1A, IGFBP2, ALDH1L1, NMNAT1, CAV1, PTTG1, GAPDH, PLCB3, TAOK2, SPTLC1, IL4R, PEA15, EIF4B, EIF3H, PPARG, EIF2AK3, ABCG2, NFKBIB, PRL, TIAM1, PRKDC, BNIP3,
ITGB3, TXN, SPHK2, VHL, SLC12A1, CARD11, EYA3, ETS2, PA2G4, PRPF19, NTRK1, TSKS, IL6ST, RNF7, CD37, RPS6KA1, CARD9, PRKACA, LIMK1, URI1, SOD2, NPM1, AR, LATS1, YY1,
FADD, DCTN1, RCAN1, AURKB, TERT, STRAP, PMAIP1, STK38, H3C1, MST1R, RPS6KB1, XRCC6, RELA, CRYAB, IGFBP5, DNM1L, SH3RF1, TP53BP1, KRT18, EPHA3, EIF6, FOXG1, GRIN2A, RPS6KA3, PTEN,
SMPD1, SQSTM1, TLR5, BAD, PTPN11, HCRTR1, MCL1, TACC3, DAPK1, CSF2RB, NTRK2, BIK, CDC25A, EXO1, CREBBP, CTBP1, EEF1A1, MYL12B, MAPT, PIK3R1, BAG2, TEK, APIP, BACH2, PIM1,
HBP1, RPS6, MERTK, SHC1, DLG4, STK4, SFPQ, BMPR2, IER3, CFLAR, DES, AGTR1, CACYBP, ATM, MARCKS, PIN1, PBK, SYNGAP1, KRT17, LIMK2, CEACAM1, PLA2G6, GRIN2B, SRPK2, PLSCR1,
PPP1R13L, HDAC4, TSC2, HTRA2, TIE1, AKT2, PRKCB, GATA4, IKBKB, WWTR1, MYL2, PXN, PPP1R14A, CDC25B, WWC1, APP, USP28, YAP1, CAMK1, TFRC, GSK3B, NBN, ILK, MAPK15, EIF2B5,
PSMA3, CHUK, PPP2R5B, MYL9, NFE2L2, FAF1, FLT3, MAP3K6, DDX5, AFAP1L2, MCU, MAP2K2, BCL2, NF2, RBM5, MAVS, STAT2, BTK, MEF2D, CCDC50, TARDBP, SIVA1, STAT5B, HSPB1, STMN1,
TOPBP1, KIT, CDK11B, PKN1, GOLGA3, NCOR2, SMAD7, PGR, PELP1, CCDC6, DYRK2, PPP1CA, STX1A, ZNHIT1, TSC1, SMC1A, TPM1, HSP90AB1, HSPB6, KRT20, NOS3, DAPK2, ITGAM, KCNB1, GRK2,
CAMKK2, G3BP1, BEX1, REL, E2F3, RIPK1, MDM2, CDC37, H2BC3, MAP3K7, SHOX, CASP2, BBC3, IRF3, ICAM1, MT-CO2, CRKL, MAP2K4, THOC5, BAG3, MAP3K5, AVEN, BCL2L12, BRAF, PPP1R1C,
ID2, PRKCE, CASP6, VRK1, MECP2, RPS3, PDGFRB, RMDN3, PSEN2, JAK2, BCL2L11, DAXX, STAT6, SH3GLB1, VCL, E2F1, DDIT3, PITPNB, ALK, JUN, MUC1, BLVRA, FOXO4, YES1, PTK2B,
HIF1A, NDC80, FOS, SFN, PLCG1, TFPT, FLII, H2AX, PDCD4, ITGB4, MCM3, HRAS, DYRK3, MCM2, CDC25C, GSK3A, BIRC5, SPN, STAT5A, DUSP1, RHO, ACADVL, NIBAN1, AATF, LRP6,
AKT3, MFN2, BECN1, ZC3HC1, PTPRA, NCOA3, RAF1, ING1, MOB1B, CHEK2, DYRK1A, HAVCR2, RAD9A, AGAP2, MAPKAPK2, DYNLL1, H2BC27P, FHIT, CDK7, DPYSL2, POLR2A, NCF1, CBL, EZR, DAB2IP,
AKT1, NTRK3, RYR2, ASAP1, CASP8, IRS1, TGFBR1, CFL1, WWOX, RPTOR, TOP1, NR4A1, CRK, CDK2, CDK3, MAPK14, ATF1, PRKCZ, PRKAA1, FUS, CREB1, STAT3, LMTK1, PTPN6, PAK2,
NOL3, ERBB4, STK24, KRAS, ITGB1, MYC, DBI, SNW1, RALB, HCN2, EIF3F, THEM4, BCR, MAX, FZR1, MAPK6, MDM4, TNNI3, RAPGEF1, SP1, BID, IGFBP3, TERF1, CCAR1, RTN4,
CASP3, EIF4EBP1, NFKBIA, MED1, CAMK2A, CDKN2A, YWHAB, CTNNB1, RTKN, SLC9A1, TRIM28, TRIP6, ZAP70, GATA1, PDCD10, SPHK1, NFKB1, PDPK1, FOXO1, BTG2, STK17B, EIF4E, PRKAA2, KDR, PPP2CA,
SAV1, SMAD3, STYK1, CEBPB, MTOR, CENPA, TNFAIP1, PRKD1, NFE2L1, CLDN7, HSP90AA1, CD19, HSF1, ERBB2, FAS, CDCA7, NFKB2, MAPK9, RARA, RUFY1, AKT1S1, CDK1, DCLRE1C, INSR, H1-2,
BAK1, TP73, MAP3K11, SIRT1, ZNF622, SMAD1, NME3, TWIST1, GAB1, ATP5PD, ADD1, MAPK3, BCL2L1, ENG, CTTN, CD3E, MET, GMNN, PRKCA, CDKN1B, SUDS3, GYS1, KRT8, EPOR, MAPK7,
EEF2K, PTPN1, E2F4, SIAH1, FYN, LATS2, ZNF420, LAT, IGF1R, SMPD3, CASP7, CASP9, PLSCR3, MOB1A, TRPM7, SIRT2, YWHAZ, IRF5, CCNB1, PAWR, FOXO3, PRKCI, SMAD4, PRKCD, EGFR,
ATR, DAB1
